Set: Ganglioside GD1a (d18:0/16:0)
Species: Homo sapiens
Database: Harmonizome dataset HMDB Metabolites of Enzymes
Link: http://www.hmdb.ca/metabolites/HMDB11779
Set type: metabolite
Association: protein-metabolite associations by manual literature curation
Measurement: association by literature curation

Genes (39):
PIGG, PLEKHA8P1, CD1C, PIGC, PIGX, GLTP, PIGU, PIGH, GLTPD2, PIGV, CD1D, CD1B, LBP, PIGL, CPTP, GBA2, PLEKHA8, GPAA1, PIGZ, PIGS, B3GNT5, PIGK, GM2A, PIGP, PIGB,
B3GALT5, NPC2, PIGY, PIGN, CD1A, CD1E, PIGM, PIGT, PIGA, PIGW, PIGF, PIGO, PIGQ, GBGT1
